Organism: Homo sapiens
Source: ChEA3 tissue library, hematopoietic
Content: genes co-expressed with the factor in samples of this tissue

Co-expressed genes (300):
AC015818.6 OR6C66P RP1-203C2.2 RP5-884C9.3 KRTAP4-12 RP11-5P18.3 RP11-421B23.2 KRT18P50 OR2N1P OR8C1P OR5H4P RP11-479G22.7 OR11K1P RP11-348H3.5 AF277315.13 AC011155.1 LIN28AP2 OR8Q1P RP11-813N20.2 ANK3 RP5-1024G6.9 HNRNPCL3 OR10AC1 COL8A1 RPS26P2
RP6-60B16.1 GJD2 NCALD ATRX PPM1K DCD RP11-804M7.2 OR2AP1 AC016717.1 RP11-420H19.3 RP11-129I12.3 RP11-283C24.2 PLCE1 HEPACAM AC079767.3 RP11-449J3.3 UNC93A SEZ6 AC131056.6 GPM6A BTBD7P1 SIX3 OR13C8 LPAR4 RP11-983G14.2
MOCS1P1 HNRNPA1P54 TMEM132C EMX1 AC009413.2 RP11-237P21.1 FGF8 S100A7P3 EIF4A1P1 IFNWP2 EYA1 ZNHIT1 RPL7AP73 ZNG1C RPS26P30 FAM184B DNASE1 MARCKSL1P2 RPS19P1 OR2H5P S1PR2 SLC60A2P1 RGS16 BICC1 SPATA31C2
RPL36AP43 SLITRK4 NEDD9 EIF3KP3 HOXC11 SPEM1 RPS23P8 CXCL14 RP11-505K1.1 RPSAP48 BTBD9 RP11-313E4.1 RP11-93O17.2 RP4-569D19.5 RP11-483E23.10 CD47 RP11-290O12.1 SHOX MXRA5Y DLL3 PANX3 TPH1 NKX2-8 ATP5MC1P8 MT1M
GABBR2 CNNM2 PPARA RGS21 AC007283.4 CDIN1 ABCC8 NEUROD1 FAM107A TTC28 SOX11 NEUROD2 OVCH1 CTD-2062F14.2 SPINK5 ARHGEF26 RP11-154D6.2 NTNG1 OR5AC4P SCGB1D1 RP11-44M6.3 SLC2A4 RP11-24B13.2 RPL39P25 OR10H2
KLHL30 NPM1P40 GOLM2 GDF1 CTB-63M22.1 SINHCAFP3 CTD-2224J9.4 PCDHGA10 MTND4P16 RNF168 ME2 AC006509.7 RP11-628J14.1 GRIN2A RP13-93L13.2 GDPGP1 RP13-644M16.3 SNRPFP1 OR6C7P RHOV NABP1 ZNF397 SLC13A5 RPL23AP68 RP11-38O23.4
COX7BP1 GMFB RP11-179A10.2 RPS2P24 OFD1P18Y RPL12P2 PARD6B RP11-3L10.3 SLC24A2 RP1-249C1.1 RAB12 SPATA17 AP000619.5 RNF122 EEF1A1P31 CTD-2218G20.1 RP11-484L7.1 HNRNPA1P40 CFAP251 ONECUT1 PRRT2 SERPINA7 CPEB1 MMAB RPL18AP8
STRIP2 RP11-538P18.1 RP11-134F2.7 RP5-928E24.4 RP11-8J23.1 PCNX2 MSR1 LYPD4 FGF12 TSEN2P1 NDUFV3 RP1-125I3.4 DPP6 CADM1 RP11-452N17.1 CACNA1D RP11-402L1.12 KRTAP5-9 CMB9-22P13.1 L2HGDH ZNF688 RP11-864N7.2 RP11-46B11.2 RPS29 ATAD3C
SPG7 SHH MYO10 CCNI2 MIXL1 RP11-36C20.1 SCYL3 RP11-354K4.1 RPS3AP54 RP11-688D15.2 EFNA5 RPL22P22 AADACP1 SCIN RIC8B KCNJ2 DEFB113 DEFA6 AC121251.1 RGS12 DMWD MAFF PCDHB1 SMURF2 SPATA4
RP5-994D16.11 RP11-166J5.1 RPL6P27 LBX1 TNRC6B ZNF462 CTC-479C5.12 SDC3 MIX23 CLDN11 ZNF26 LCMT2 CRB1 USP8 FZD5 WIPF3 ZNF333 SALL4 BAP1 NKX6-1 RPL23P2 RP1-223D17.1 TBX20 SLITRK2 RP11-241J12.1
YIPF4 CHST6 RNF152 NEDD4L IRF2BPL RBM22P2 RP11-814E24.1 CNOT6L CDHR2 POU3F3 RP11-156F23.2 LRRC69 OXA1L RP11-666O2.5 TACC2 GHSR ARID3A PAQR8 DNAJB5 DSEL BMPR1B MAVS PPM1N CACNA1H PLD5
RP11-229P13.2 EMP2 AC016739.2 MED19 ZC3H8 PSG2 NMB ZNF302 SRGAP1 CITED1 CEP43 DLX6 PRRG3 RPL17P51 RP11-309P22.1 RAPGEF4 RHOXF2B RP11-34P1.2 RP11-159J3.1 C1orf87 C11orf87 MT1E RPS4XP22 RPL7P44 TNFSF13B

Transcription factor: KAT7 (lysine acetyltransferase 7)
